Transcription factor: ZNF3 (zinc finger protein 3)
Species: Homo sapiens
Database: ChEA3, Enrichr query co-occurrence library
Content: the 300 genes that most often appear with the factor in gene lists submitted for enrichment analysis

Co-occurring genes (298):
NCOA3, PXDN, POLR1B, EGR1, LRIG1, PDPK1, HHAT, PIGU, CHD6, CTDSP2, SOX4, POLR1G, FANCA, BHLHE40, DDR2, SRCAP, FEM1C, ITM2C, PTP4A3, CELSR1, ZKSCAN1, BTG2, BCL2L11, TGIF1, HOOK2,
TXNIP, MCM7, VEGFA, KLF6, PKN1, COLEC11, EPRS1, CDKN1A, NFIB, AURKB, FOS, MYC, ZFP36L2, FLNB, ZFP36L1, CHEK2, PLPPR3, PBX1, ZMYND8, JUN, FADS1, MRTFA, FZD9, DDIT4, TRAF3,
EFNA2, JARID2, IVNS1ABP, TSC22D1, MARCKSL1, ARRDC3, FBXO32, PRNP, IRF2BP2, DUSP6, BRWD1, KDM5B, GDF15, CIRBP, MAT2A, WEE1, FMO4, DLEC1, NFIA, SERPINB8, FGFR1, HBP1, KAT6B, GSE1, BACH2,
NREP, PRKCSH, CHD7, FOSL2, MRPS7, JUNB, ID3, DST, MRPS12, TEF, LCOR, DHX8, RUNX1, BRD2, HOOK1, NFAT5, LDLR, ZNF292, ARID5B, CCND1, IFRD1, TNRC6B, KLHL24, NPPC, SLC38A1,
GADD45B, EP300, KMT5B, CUX1, ERBB3, TBL1XR1, WSB1, FASN, NR3C1, DNPEP, DPYSL2, NFIC, SOCS2, PATZ1, ABLIM1, NCOR2, MCL1, NASP, RALGDS, DDOST, GADD45A, MLF2, STMN1, TEAD1, BCL9,
NR4A1, LPIN1, ATF3, PDE4D, HMGA1, STK35, DIDO1, SMAD3, GNPDA1, FOXP1, FOXO3, ZBTB20, MAP4K4, EFNA1, DUSP4, GATD3, SULF2, CCND2, VEZF1, PIK3R1, SEMA6A, ID1, ZFP36, RARA, ACTB,
MXD1, MIDN, FOXN3, MYLIP, ADNP, ZBTB10, BCLAF1, BCL11A, THBS1, CDK6, MTF2, DNMT3A, ILF3, THRA, ZMIZ1, ZSCAN21, IRS2, PCDHB16, GRB10, RO60, RGS2, HIPK2, RORA, E2F3, KLF4,
TFDP2, PGAP3, PGF, TCF7L2, TET2, RCC2, SMARCC1, KANK1, ULK1, SLC2A1, SRSF6, MELTF, NAV2, TCF12, POPDC1, MDM2, DUSP12, BAZ2B, TRIM24, ZFHX3, BCL7A, AUTS2, SGK1, TNFAIP3, MSI2,
NDRG1, DUSP5, ENAH, PNRC1, PDCD4, REPIN1, INSIG1, TPM1, SOAT2, SBK1, GPATCH4, WNK1, SP1, E2F2, GLUL, CBX2, JUND, IRS1, CPNE1, ELOVL6, LPAR1, GTPBP4, DDX17, MPZL1, FNBP1L,
MXD4, FBF1, EFNB2, ETS1, PITRM1, FKBP5, ABCB1, NR1D1, TRPS1, MEF2D, ARID1A, ASNS, BIRC5, AZIN1, POLR2D, SMAD7, KLF9, KLF13, ZSCAN2, TCF7L1, PHLDA1, YWHAZ, RBM39, SLC25A21, TRAF4,
CREBBP, MTHFD2, ARID4B, TFRC, NFYA, NEDD4L, FN1, MEIS2, SET, FOXK1, KDM3A, CITED2, RBFOX2, CBX5, SMIM29, BMF, CHD9, RREB1, ABCA1, KMT2C, HSPA8, TRIO, STAT1, PDE4B, KLF3,
UBTF, PUM2, UHRF1, POU2F1, PDE7A, LMNA, DMTF1, SLC7A5, TMPO, BTG1, RHOB, H1-2, AKAP8, DHX15, PTP4A1, STRBP, PARD6B, RBM5, PLEC, PABPC1, CBLB, HNRNPU, HECA
